# ATP6V1G1

Organism: Homo sapiens
Source: miEAA, miRTarBase mature

microRNAs (26):
hsa-let-7a-5p, hsa-let-7b-5p, hsa-let-7c-5p, hsa-let-7d-5p, hsa-let-7e-5p, hsa-let-7f-5p, hsa-let-7g-5p, hsa-let-7i-5p, hsa-miR-10a-3p, hsa-miR-192-5p, hsa-miR-202-3p, hsa-miR-215-5p, hsa-miR-3148, hsa-miR-3617-5p, hsa-miR-374a-5p, hsa-miR-410-3p, hsa-miR-4458, hsa-miR-4496, hsa-miR-4500, hsa-miR-4517, hsa-miR-4760-5p, hsa-miR-577, hsa-miR-641, hsa-miR-6807-5p, hsa-miR-8061,
hsa-miR-98-5p
